Type 1 diabetes mellitus_Thymic epithelial cell_GSE11
Homo sapiens, Harmonizome dataset GEO Signatures of Differentially Expressed Genes for Diseases

Study: GSE11
Link: http://www.ncbi.nlm.nih.gov/geo/query/acc.cgi?acc=GSE11
Set type: disease perturbation
Association: gene-disease associations by differential expression of gene following disease perturbation
Measurement: gene expression by microarray

Increased expression (300):
TARS2 NAGPA SEC22C DNAJC18 EVI2B DAB1 SLMAP SLC22A11 ATP5F1C EPN2 ATP11B DPT HLTF PFKP ABL2 DHCR24 FHOD1 NBEAL2 SLCO4A1 DYNLRB2 PCDHB6 HJV NDNF CASP8 C3orf18
NCK1 SULT1B1 PPHLN1 SF3B2 SERPINA7 TAFA2 RUSF1 ZCCHC18 USB1 GTF2E1 PPP1R3C DYNC1LI1 RETREG1 IRF6 AGPAT5 MAGEA3 CBFB STAC3 GABPA ZNF76 FILIP1L PIGU MYBBP1A TULP4 ZNF605
CLPB RCN2 PRB4 JPT1 SLC2A4 LGTN PID1 PDHA1 ZMYND15 XAF1 POLR2J MIDEAS VAX1 CDH10 OGN ARMC5 RFNG SPOCK3 FILIP1 GMPS GLYAT GKN1 ST3GAL2 C16orf46 SLC25A23
ZNF780A DHX57 KRCC1 ARHGEF11 ERMP1 EGFL6 ITGB1BP2 DDX3Y SPESP1 H2BC17 INTS6 TAF10 WDR3 SERPINA9 TXNDC2 HTR3C DDX24 SYCP2 TARS1 TSPAN3 SYVN1 GATAD2A FBP2 COPG2 RNF138
ITPK1 ATP2A1 PCMT1 RETSAT PDCD1 ZMAT4 ZHX2 DIO3 ZNF268 CPA3 DNAJC9 UBXN1 PIGC GPX2 HPCAL1 CRACDL KCNN2 SPATA6 FURIN TSPYL4 NUPR1 STK25 MAN2A1 NEDD8 YWHAZ
TNRC6A OLFML1 TMEM42 ODC1 CFAP97D1 ZNF35 RAD9B CEP72 RRN3 CHN2 TET3 OTUD6B EFCAB11 NKD2 DISP3 HTR1A TRIM11 REX1BD FOXF1 KATNA1 LOC102723475 TMEM39B LOC100507053 TRAF6 TMPRSS11B
CDC37L1 CABYR TAFAZZIN NEGR1 PTF1A SHCBP1 PAQR3 ATL3 SLC24A1 PLEKHA3 PTPRK BPIFC C5orf15 SPMIP7 APOBEC2 FCAMR OPHN1 RTRAF TBC1D14 IMPG1 ARHGAP45 PRTFDC1 PRPSAP2 BIRC6 GCRG224
POLRMT PTPRD HNRNPH2 SOX30 CACYBP GK NDUFS4 MAP3K2 MYCN FDXR MED31 FRY TRIP11 ROS1 FAM47A LYG1 SPAG8 SLFN5 CP SULT1A2 LRWD1 SOX1 IL20 MLANA CRHBP
SYCN ACBD4 YTHDF2 COX8A C19orf73 PDCD6 HRAS MGAT4C FIBIN TGFBI MPP4 HCK TBX1 WASHC5 MPC2 RPN1 TSLIG1 FRMD3 SECISBP2L HSBP1L1 DHX36 COX16 FBXL14 TMPRSS7 TRPM5
NUFIP2 ERC2 GOLPH3 CBLL1 CTSC UST IVNS1ABP PKNOX1 PCDH11X GLRX KIF2B EYA3 ID3 CDK2 DLX2 DOCK5 HCST GRPEL1 EXOC3 KIF13A DST NOL6 KDM4C GSR FUT7
NXNL1 ABRA ADO GART GFM1 EEA1 EED NPPA PDCD1LG2 CLDN12 ZFP62 PAF1 SCCPDH NR2F6 AP1AR EFTUD2 KIF18B HAUS6 ARRDC5 RSBN1L SMC1A CIMIP7 NDUFS8 ATP6V1B2 BZW2
DQX1 ZNF562 NCAPD3 RSAD1 CIAPIN1 TGS1 ZBTB45 AHNAK FAF2 FAM53C RNF6 SELENOF RYK SCRN2 C10orf90 NLRP4 CA8 INPP5D LIFR MYORG A1BG TMTC4 SLC38A3 ME1 MGAT2

Decreased expression (300):
USP35, ELF5, CDKN1B, ABCA6, PADI4, ATP13A1, TAAR8, SLC44A2, SRL, ADSL, PSME1, PSMD1, METTL15, NOP58, CKB, BMP6, ZNF257, IL2RG, C1GALT1, FOSL2, FBXO9, SS18L1, FGF2, SPINT2, DAND5,
ARHGAP24, SAE1, CLEC5A, CEP85, MARVELD3, GCNT3, RPS3, URGCP, GABRG2, TGIF2, TESMIN, ZNF579, NOS3, VAV1, SUFU, TRPM1, CETN2, WDR93, TLCD5, GPI, ACBD5, ZFYVE16, NKX2-5, CCL26, SLC9A5,
GOLGA3, SLC44A3, TIGD4, OR5P3, SIRAL1, RNF146, MMP7, PIGN, ROBO4, VPREB1, TP73, TRIM54, PDGFB, UCN, ANKRD1, NEUROG3, WDR53, KIFC1, ABHD8, SHOC2, SERPINB4, KDM2B, TMEM225, ATP8B1, USP28,
SEC61A2, CREG2, GNAO1-AS1, ARIH2, MLLT11, AP2A2, GNA12, PCYT2, RBM39, SPPL2B, SMAD7, AEN, PGM3, AP1S1, ZNF264, INPP5B, PRKCB, MKRN3, PRKG2, RCVRN, SNRPB2, DHX37, RAD51C, H1-10, ASRGL1,
UACA, MORC4, ANXA13, TMEM229A, PDE7B, CDH3, OOEP, AFP, SCNM1, SEPTIN14, GALP, ATP2B2, TMEM97, ERFE, PRPF19, SLC22A4, PDE8A, CRLF3, NMUR1, KCMF1, ALOX5AP, B9D1, HOXB6, COG2, SYNC,
TFB2M, CHSY1, SLC25A20, SLC6A2, BARX2, TMEM185B, DDHD1, SRBD1, TMEM174, ARPC5L, ABCF1, MAB21L4, STK3, NMRK2, NIN, RNASE3, PSAPL1, NIPA1, BLOC1S4, CCDC120, SNHG5, SMG1, EXOC6B, RC3H1, LCE2C,
METTL2A, RPS7, RPS15A, PI4K2A, TRPT1, ANAPC2, SLC26A11, TMUB2, CCDC30, ABCC10, CCNDBP1, ZDHHC18, KCNE5, TRAFD1, GOLGA7B, KCTD18, XBP1, SPEG, SELPLG, WSCD1, DIRAS3, ADTRP, GTPBP6, RIF1, WBP11,
DPF1, COQ2, BHLHE22, TUBB2B, ALDH2, KRT27, THSD1, BIN2, SDS, GARIN5A, DDI1, GCK, SLC4A7, ACOT1, CLHC1, KIF1C, LOC283278, ZNF148, COPZ1, DNTT, KIFC2, MYO15A, CFAP52, GALT, GNAO1,
LMTK3, C11orf68, DIP2C, CCDC171, FOXA1, RABGAP1L, STAMBP, SMARCAL1, TNFSF13B, HOMER3, BCKDHB, RNF181, DHFR, ATP5MG, GTF2E2, SDHAF2, RLBP1, LOC338963, APOD, DNAJC12, R3HDM2, GALR3, STK24, TSHZ2, PTOV1,
PSMD13, LIPI, ZNF343, UBR5, JPT2, MST1, TLE5, USP5, MINAR1, GPR176, MYDGF, CAMK2N1, CMTM6, ARL4C, MRPL22, FNIP1, ABCC2, LOC158863, TMEM191B, PEX19, CDC26, ITGB5, KCNH1, NOL3, AMY2A,
NDUFA12, JAK2, DMRTA2, CASP4, MYCBP2, POLE4, H4C2, PRKAG1, ZNF503, KCNAB1, CFL1, TACR3, GSK3A, DDX41, PYCARD, EYA4, LOC441052, SLC16A13, PCDHGA8, ELOVL1, CCDC80, EPPIN, INTS15, CD68, LOC202181,
TRIM37, TEAD2, ODAD2, ACE, RPL12, PHKA1, CHRNB2, FCHSD1, ADAM18, RPS16, CRABP1, MAPK7, BBX, TNIK, OAZ3, TSPAN9, NDUFA6, ADGRA3, CYP4F11, ACTR1A, OR4X2, RASD1, YIF1B, FERD3L, CDADC1
